Organism: Homo sapiens
Source: miEAA, NPInter mature

microRNAs (46):
- hsa-miR-1179
- hsa-miR-1255a
- hsa-miR-1255b-5p
- hsa-miR-139-3p
- hsa-miR-143-3p
- hsa-miR-154-3p
- hsa-miR-155-3p
- hsa-miR-1827
- hsa-miR-190a-5p
- hsa-miR-190b-5p
- hsa-miR-223-3p
- hsa-miR-3120-3p
- hsa-miR-3143
- hsa-miR-3146
- hsa-miR-3198
- hsa-miR-3614-3p
- hsa-miR-3619-5p
- hsa-miR-3690
- hsa-miR-4260
- hsa-miR-4309
- hsa-miR-4438
- hsa-miR-448
- hsa-miR-449b-3p
- hsa-miR-452-3p
- hsa-miR-454-3p
- hsa-miR-4676-3p
- hsa-miR-4698
- hsa-miR-485-3p
- hsa-miR-487a-3p
- hsa-miR-495-3p
- hsa-miR-5002-5p
- hsa-miR-5003-3p
- hsa-miR-539-3p
- hsa-miR-542-3p
- hsa-miR-548as-3p
- hsa-miR-548d-3p
- hsa-miR-548h-5p
- hsa-miR-548z
- hsa-miR-5688
- hsa-miR-571
- hsa-miR-616-3p
- hsa-miR-625-3p
- hsa-miR-650
- hsa-miR-761
- hsa-miR-889-3p
- hsa-miR-892c-3p

microRNA set: MIR155HG
